Organism: Homo sapiens
Source: Harmonizome dataset HMDB Metabolites of Enzymes
Set type: metabolite
Association: protein-metabolite associations by manual literature curation
Measurement: association by literature curation

Genes (34):
APOB, DGAT2, PLB1, CEL, PNLIP, CPT1B, LIPA, MGLL, P4HB, MOGAT3, APOA1, CPT1A, PNPLA3, PNLIPRP1, APOC3, CETP, PNLIPRP2, LIPE, LIPG, CPT2, MTTP, LPL, CES1, APOE, SLC27A1,
MOGAT2, PNPLA4, MOGAT1, DGAT1, LIPF, LIPC, CD36, APOA5, APOA4

Gene set: TG(20:0/22:4(7Z,10Z,13Z,16Z)/22:5(4Z,7Z,10Z,13Z,16Z))
Link: http://www.hmdb.ca/metabolites/HMDB46041
